microRNA set: mitochondrial transcription (GO:0006390)
Species: Rattus norvegicus
Database: miEAA, GO Annotations indirect mature

microRNAs (2):
rno-miR-132-3p, rno-miR-212-3p
